Organism: Homo sapiens
Source: miEAA, KEGG mature

microRNAs (1629):
hsa-miR-18a-3p, hsa-miR-4676-5p, hsa-miR-29b-2-5p, hsa-miR-6772-5p, hsa-miR-191-3p, hsa-miR-1269b, hsa-miR-503-3p, hsa-miR-652-5p, hsa-miR-1250-3p, hsa-miR-5197-5p, hsa-miR-5590-3p, hsa-miR-6867-5p, hsa-miR-6128, hsa-miR-192-5p, hsa-miR-4700-5p, hsa-miR-378g, hsa-miR-145-5p, hsa-miR-548aq-5p, hsa-miR-7111-5p, hsa-miR-320c, hsa-miR-6132, hsa-miR-548t-5p, hsa-miR-4527, hsa-miR-4327, hsa-miR-4703-3p,
hsa-miR-195-3p, hsa-miR-4292, hsa-miR-6514-3p, hsa-miR-6757-3p, hsa-miR-564, hsa-miR-331-5p, hsa-miR-4731-5p, hsa-miR-3614-5p, hsa-miR-4473, hsa-miR-555, hsa-miR-93-3p, hsa-miR-7845-5p, hsa-miR-6516-5p, hsa-miR-4524b-5p, hsa-miR-3148, hsa-miR-5008-5p, hsa-miR-4291, hsa-miR-16-1-3p, hsa-miR-6856-5p, hsa-miR-671-5p, hsa-miR-4328, hsa-miR-365a-3p, hsa-miR-424-5p, hsa-miR-490-5p, hsa-miR-518f-5p,
hsa-miR-4635, hsa-miR-6852-3p, hsa-miR-578, hsa-miR-4438, hsa-miR-5682, hsa-miR-451a, hsa-miR-6788-5p, hsa-miR-153-3p, hsa-miR-8052, hsa-miR-4487, hsa-miR-6869-5p, hsa-miR-525-5p, hsa-miR-122-5p, hsa-miR-4477b, hsa-miR-4715-5p, hsa-miR-3927-3p, hsa-miR-5586-3p, hsa-miR-216a-3p, hsa-miR-4646-5p, hsa-miR-4735-5p, hsa-miR-212-5p, hsa-miR-3157-5p, hsa-miR-874-3p, hsa-miR-548an, hsa-miR-6831-5p,
hsa-miR-4476, hsa-miR-4760-5p, hsa-miR-924, hsa-miR-4741, hsa-miR-4710, hsa-miR-548bb-3p, hsa-miR-4685-3p, hsa-miR-3179, hsa-miR-589-3p, hsa-miR-2467-5p, hsa-miR-4740-3p, hsa-miR-219b-3p, hsa-miR-217-5p, hsa-miR-676-3p, hsa-miR-211-3p, hsa-miR-3191-5p, hsa-miR-494-3p, hsa-miR-193a-5p, hsa-miR-6511a-5p, hsa-miR-6731-5p, hsa-miR-626, hsa-miR-520c-3p, hsa-miR-5589-3p, hsa-miR-5000-3p, hsa-miR-6821-3p,
hsa-miR-6884-5p, hsa-miR-449c-5p, hsa-miR-629-5p, hsa-miR-192-3p, hsa-miR-200a-3p, hsa-miR-548h-5p, hsa-miR-4433a-3p, hsa-miR-524-3p, hsa-miR-185-5p, hsa-miR-6836-5p, hsa-miR-6858-5p, hsa-miR-92a-3p, hsa-miR-520c-5p, hsa-miR-6887-3p, hsa-miR-6895-3p, hsa-miR-4796-3p, hsa-miR-548az-5p, hsa-miR-1226-3p, hsa-miR-6124, hsa-miR-30c-5p, hsa-miR-3119, hsa-miR-574-5p, hsa-miR-548g-3p, hsa-miR-4428, hsa-miR-2117,
hsa-miR-877-5p, hsa-miR-4498, hsa-miR-6513-3p, hsa-miR-3074-5p, hsa-miR-6791-3p, hsa-miR-6501-5p, hsa-miR-579-3p, hsa-miR-146a-3p, hsa-miR-769-3p, hsa-miR-130a-3p, hsa-miR-4522, hsa-miR-342-3p, hsa-miR-3940-5p, hsa-miR-21-5p, hsa-miR-4658, hsa-miR-3689b-3p, hsa-miR-708-3p, hsa-miR-188-5p, hsa-miR-548au-5p, hsa-miR-4768-5p, hsa-miR-548s, hsa-miR-4804-3p, hsa-miR-6510-3p, hsa-miR-4664-5p, hsa-miR-3115,
hsa-miR-1275, hsa-miR-4284, hsa-miR-1269a, hsa-miR-218-5p, hsa-miR-6851-5p, hsa-miR-4514, hsa-miR-4418, hsa-miR-6732-5p, hsa-miR-4660, hsa-miR-6823-5p, hsa-miR-219a-1-3p, hsa-miR-497-5p, hsa-miR-382-5p, hsa-miR-4271, hsa-miR-4691-3p, hsa-miR-1292-5p, hsa-miR-205-5p, hsa-miR-6768-5p, hsa-miR-519e-5p, hsa-miR-6079, hsa-miR-181c-5p, hsa-miR-6850-3p, hsa-miR-548a-3p, hsa-miR-202-3p, hsa-miR-25-5p,
hsa-miR-377-5p, hsa-miR-3153, hsa-miR-5580-3p, hsa-miR-6783-3p, hsa-miR-6742-3p, hsa-miR-1207-3p, hsa-miR-328-3p, hsa-miR-378f, hsa-miR-5193, hsa-miR-450b-5p, hsa-miR-6728-3p, hsa-miR-585-3p, hsa-miR-4694-3p, hsa-miR-7109-5p, hsa-miR-455-3p, hsa-let-7a-2-3p, hsa-miR-6727-3p, hsa-miR-576-5p, hsa-miR-1268a, hsa-miR-1295b-5p, hsa-miR-6074, hsa-miR-367-5p, hsa-miR-5589-5p, hsa-miR-154-5p, hsa-miR-4436a,
hsa-miR-3612, hsa-miR-1976, hsa-miR-877-3p, hsa-miR-4282, hsa-miR-99a-5p, hsa-miR-3189-3p, hsa-miR-374b-5p, hsa-miR-2467-3p, hsa-miR-7108-3p, hsa-miR-1908-5p, hsa-miR-1305, hsa-miR-4507, hsa-miR-6833-3p, hsa-miR-935, hsa-let-7a-3p, hsa-miR-150-5p, hsa-miR-4330, hsa-miR-670-3p, hsa-miR-16-5p, hsa-miR-374c-5p, hsa-miR-527, hsa-miR-31-5p, hsa-miR-338-3p, hsa-miR-4517, hsa-miR-8084,
hsa-miR-492, hsa-miR-6789-3p, hsa-miR-4255, hsa-miR-1260b, hsa-miR-1183, hsa-miR-3681-3p, hsa-miR-6801-5p, hsa-miR-514b-3p, hsa-miR-4432, hsa-miR-4485-5p, hsa-miR-4495, hsa-miR-520a-5p, hsa-miR-567, hsa-miR-302f, hsa-miR-483-5p, hsa-miR-4697-5p, hsa-miR-629-3p, hsa-miR-4798-5p, hsa-miR-548j-5p, hsa-miR-3665, hsa-miR-589-5p, hsa-miR-100-5p, hsa-miR-526a-5p, hsa-miR-625-5p, hsa-miR-548k,
hsa-miR-3664-3p, hsa-miR-3914, hsa-miR-4768-3p, hsa-miR-4293, hsa-miR-1915-3p, hsa-miR-651-3p, hsa-miR-1290, hsa-miR-6747-5p, hsa-miR-562, hsa-miR-4723-3p, hsa-miR-5696, hsa-miR-6743-5p, hsa-miR-6516-3p, hsa-miR-2276-5p, hsa-miR-324-5p, hsa-miR-6826-3p, hsa-miR-6072, hsa-miR-101-3p, hsa-miR-1909-3p, hsa-miR-487b-5p, hsa-miR-4525, hsa-miR-1229-5p, hsa-miR-302d-5p, hsa-miR-7107-5p, hsa-miR-4524a-3p,
hsa-miR-4323, hsa-miR-516a-5p, hsa-miR-493-3p, hsa-miR-3941, hsa-miR-6736-3p, hsa-miR-15a-5p, hsa-miR-1203, hsa-miR-509-3-5p, hsa-miR-548ac, hsa-miR-939-3p, hsa-miR-6894-5p, hsa-miR-548ae-5p, hsa-miR-302b-5p, hsa-miR-370-3p, hsa-miR-522-5p, hsa-miR-4435, hsa-let-7g-5p, hsa-miR-5192, hsa-miR-4755-3p, hsa-miR-30d-5p, hsa-let-7b-3p, hsa-miR-501-3p, hsa-miR-4726-5p, hsa-miR-6842-3p, hsa-miR-339-3p,
hsa-miR-6856-3p, hsa-miR-3161, hsa-miR-34b-5p, hsa-miR-5700, hsa-miR-549a-3p, hsa-miR-4280, hsa-miR-889-3p, hsa-miR-142-5p, hsa-miR-4277, hsa-miR-208a-3p, hsa-miR-6855-5p, hsa-miR-367-3p, hsa-miR-5087, hsa-miR-223-5p, hsa-miR-4723-5p, hsa-miR-7515, hsa-miR-143-3p, hsa-miR-10b-3p, hsa-miR-1228-5p, hsa-miR-6805-3p, hsa-miR-3613-5p, hsa-miR-330-3p, hsa-miR-642b-5p, hsa-miR-148b-3p, hsa-miR-1301-3p,
hsa-miR-6814-5p, hsa-miR-4512, hsa-miR-2682-3p, hsa-miR-545-3p, hsa-miR-6761-5p, hsa-miR-485-5p, hsa-miR-8485, hsa-miR-577, hsa-miR-6885-3p, hsa-miR-548n, hsa-miR-149-5p, hsa-miR-3121-5p, hsa-miR-548m, hsa-miR-4665-5p, hsa-miR-548e-5p, hsa-miR-200b-3p, hsa-miR-4499, hsa-miR-630, hsa-miR-5187-5p, hsa-miR-4453, hsa-let-7g-3p, hsa-miR-6764-5p, hsa-miR-514a-3p, hsa-miR-4454, hsa-miR-380-3p,
hsa-let-7f-5p, hsa-miR-6751-5p, hsa-miR-106a-5p, hsa-miR-6809-5p, hsa-miR-7150, hsa-miR-3668, hsa-miR-4458, hsa-miR-623, hsa-miR-8055, hsa-miR-661, hsa-miR-3675-3p, hsa-miR-7112-3p, hsa-miR-3529-3p, hsa-miR-652-3p, hsa-miR-1234-3p, hsa-miR-4728-5p, hsa-miR-7855-5p, hsa-miR-1468-3p, hsa-miR-3622b-5p, hsa-miR-647, hsa-miR-183-5p, hsa-miR-17-3p, hsa-miR-1343-5p, hsa-miR-3913-5p, hsa-miR-6733-5p,
hsa-miR-3160-3p, hsa-miR-371b-5p, hsa-miR-942-5p, hsa-miR-361-5p, hsa-miR-515-5p, hsa-miR-6875-3p, hsa-miR-4502, hsa-miR-4797-5p, hsa-miR-5697, hsa-miR-608, hsa-miR-4482-3p, hsa-miR-128-3p, hsa-miR-22-3p, hsa-miR-5582-5p, hsa-miR-3921, hsa-miR-4793-3p, hsa-miR-548y, hsa-miR-130b-3p, hsa-miR-503-5p, hsa-miR-620, hsa-miR-139-5p, hsa-miR-6846-3p, hsa-miR-372-5p, hsa-miR-3135b, hsa-miR-1178-5p,
hsa-miR-4688, hsa-miR-758-5p, hsa-miR-569, hsa-miR-6737-5p, hsa-miR-588, hsa-miR-23a-5p, hsa-miR-493-5p, hsa-miR-3975, hsa-miR-5196-3p, hsa-miR-4742-5p, hsa-miR-6763-5p, hsa-miR-6737-3p, hsa-miR-210-5p, hsa-miR-1247-3p, hsa-miR-557, hsa-miR-501-5p, hsa-miR-5006-5p, hsa-miR-4535, hsa-miR-615-5p, hsa-miR-6891-3p, hsa-miR-3925-5p, hsa-miR-135b-3p, hsa-miR-6837-3p, hsa-miR-889-5p, hsa-miR-3140-3p,
hsa-miR-4722-3p, hsa-miR-6865-3p, hsa-miR-181b-3p, hsa-miR-3192-3p, hsa-miR-19a-3p, hsa-miR-5009-5p, hsa-miR-132-3p, hsa-miR-582-5p, hsa-miR-3680-3p, hsa-miR-1291, hsa-miR-7157-3p, hsa-miR-18a-5p, hsa-miR-5010-5p, hsa-miR-5703, hsa-miR-6131, hsa-miR-374a-3p, hsa-miR-1237-5p, hsa-miR-146b-5p, hsa-miR-7973, hsa-miR-511-5p, hsa-miR-4699-3p, hsa-miR-505-5p, hsa-miR-380-5p, hsa-miR-3924, hsa-miR-6840-3p,
hsa-miR-4286, hsa-miR-6890-5p, hsa-miR-6857-5p, hsa-miR-30a-5p, hsa-let-7a-5p, hsa-miR-500a-3p, hsa-miR-126-3p, hsa-miR-4505, hsa-miR-6807-3p, hsa-miR-675-5p, hsa-miR-4764-3p, hsa-miR-718, hsa-miR-4756-3p, hsa-miR-136-5p, hsa-miR-625-3p, hsa-miR-7-1-3p, hsa-miR-519b-5p, hsa-miR-219b-5p, hsa-miR-4751, hsa-miR-4680-5p, hsa-miR-4300, hsa-miR-3156-3p, hsa-miR-4746-3p, hsa-miR-4753-5p, hsa-miR-6780b-3p,
hsa-miR-1179, hsa-miR-513c-3p, hsa-miR-622, hsa-miR-5692b, hsa-miR-16-2-3p, hsa-miR-4749-3p, hsa-miR-5706, hsa-miR-4761-5p, hsa-miR-378i, hsa-miR-6843-3p, hsa-miR-3163, hsa-miR-486-5p, hsa-miR-642a-5p, hsa-miR-3692-5p, hsa-miR-302b-3p, hsa-miR-183-3p, hsa-miR-375-3p, hsa-miR-6795-5p, hsa-miR-4675, hsa-miR-7705, hsa-miR-6787-5p, hsa-miR-7106-5p, hsa-miR-548d-5p, hsa-miR-5591-5p, hsa-miR-6810-5p,
hsa-miR-1233-3p, hsa-miR-6795-3p, hsa-miR-1245b-5p, hsa-miR-548aa, hsa-miR-1260a, hsa-miR-488-5p, hsa-miR-891a-3p, hsa-miR-3176, hsa-miR-1285-3p, hsa-miR-6839-3p, hsa-miR-4793-5p, hsa-miR-4725-5p, hsa-miR-1237-3p, hsa-miR-3652, hsa-miR-548ap-3p, hsa-miR-193b-5p, hsa-miR-1238-5p, hsa-miR-1911-3p, hsa-miR-7843-3p, hsa-miR-6876-3p, hsa-miR-1248, hsa-miR-449b-3p, hsa-miR-6821-5p, hsa-miR-4720-3p, hsa-miR-3685,
hsa-miR-6782-3p, hsa-miR-3918, hsa-miR-658, hsa-miR-2682-5p, hsa-miR-1202, hsa-miR-769-5p, hsa-miR-33b-5p, hsa-miR-3912-3p, hsa-miR-454-5p, hsa-miR-4477a, hsa-miR-552-3p, hsa-miR-6813-5p, hsa-miR-4306, hsa-miR-3125, hsa-miR-4781-3p, hsa-miR-202-5p, hsa-miR-6872-3p, hsa-miR-3976, hsa-miR-665, hsa-miR-2053, hsa-miR-4492, hsa-miR-576-3p, hsa-miR-618, hsa-miR-4301, hsa-miR-6876-5p,
hsa-miR-4671-3p, hsa-miR-766-5p, hsa-miR-23b-5p, hsa-miR-6889-3p, hsa-miR-3127-3p, hsa-miR-5001-3p, hsa-miR-4786-3p, hsa-miR-190a-3p, hsa-miR-3666, hsa-let-7i-3p, hsa-miR-5003-5p, hsa-miR-5695, hsa-miR-1306-5p, hsa-miR-4766-5p, hsa-miR-4732-5p, hsa-miR-548ak, hsa-miR-940, hsa-miR-32-3p, hsa-miR-6717-5p, hsa-miR-15b-5p, hsa-miR-6722-5p, hsa-miR-6780a-3p, hsa-miR-3152-5p, hsa-miR-4639-3p, hsa-miR-8082,
hsa-miR-4252, hsa-miR-504-5p, hsa-miR-6807-5p, hsa-miR-1249-3p, hsa-miR-7853-5p, hsa-miR-4763-3p, hsa-miR-548ai, hsa-miR-556-5p, hsa-miR-6729-5p, hsa-miR-4264, hsa-miR-3137, hsa-miR-199a-5p, hsa-miR-1296-5p, hsa-miR-597-3p, hsa-miR-6507-3p, hsa-miR-6790-3p, hsa-miR-518e-5p, hsa-miR-8081, hsa-miR-20b-3p, hsa-miR-526b-5p, hsa-miR-6845-3p, hsa-miR-6745, hsa-miR-3686, hsa-miR-449a, hsa-miR-4647,
hsa-miR-4694-5p, hsa-miR-4795-5p, hsa-miR-5691, hsa-miR-7847-3p, hsa-miR-4652-5p, hsa-miR-129-2-3p, hsa-miR-30b-3p, hsa-miR-570-3p, hsa-miR-4509, hsa-miR-4799-5p, hsa-miR-196a-3p, hsa-miR-3661, hsa-miR-6747-3p, hsa-miR-8063, hsa-miR-6089, hsa-miR-4433b-3p, hsa-miR-125a-5p, hsa-miR-4733-3p, hsa-miR-5088-3p, hsa-miR-331-3p, hsa-miR-214-3p, hsa-miR-4488, hsa-miR-6888-5p, hsa-miR-508-5p, hsa-miR-668-3p,
hsa-miR-297, hsa-miR-7854-3p, hsa-miR-7162-5p, hsa-miR-548g-5p, hsa-miR-18b-3p, hsa-miR-766-3p, hsa-miR-5004-5p, hsa-miR-6825-5p, hsa-miR-6785-5p, hsa-miR-3198, hsa-miR-4480, hsa-miR-3183, hsa-miR-7162-3p, hsa-miR-891b, hsa-miR-6828-5p, hsa-miR-3674, hsa-miR-92a-1-5p, hsa-miR-378a-5p, hsa-miR-548ag, hsa-miR-6734-3p, hsa-miR-522-3p, hsa-miR-151b, hsa-miR-320a-3p, hsa-miR-550a-3p, hsa-miR-548ar-5p,
hsa-miR-148a-5p, hsa-miR-550b-2-5p, hsa-miR-6867-3p, hsa-miR-4667-5p, hsa-miR-378c, hsa-miR-548ay-5p, hsa-miR-6868-3p, hsa-miR-3188, hsa-miR-6758-5p, hsa-miR-340-5p, hsa-miR-1289, hsa-miR-372-3p, hsa-miR-4709-3p, hsa-miR-875-3p, hsa-miR-1294, hsa-miR-6756-5p, hsa-miR-7111-3p, hsa-miR-676-5p, hsa-miR-382-3p, hsa-miR-6893-3p, hsa-miR-216a-5p, hsa-miR-4424, hsa-miR-1224-3p, hsa-miR-4482-5p, hsa-miR-4659a-3p,
hsa-miR-1205, hsa-miR-5581-5p, hsa-miR-1252-5p, hsa-miR-6754-3p, hsa-miR-6771-5p, hsa-miR-4483, hsa-miR-4644, hsa-miR-4699-5p, hsa-miR-514b-5p, hsa-miR-4718, hsa-miR-4524a-5p, hsa-miR-4757-5p, hsa-miR-4266, hsa-miR-664b-3p, hsa-miR-4254, hsa-miR-548j-3p, hsa-miR-4312, hsa-miR-3190-5p, hsa-miR-1270, hsa-miR-27a-3p, hsa-miR-4797-3p, hsa-miR-20b-5p, hsa-miR-548h-3p, hsa-miR-345-3p, hsa-miR-1193,
hsa-miR-3177-5p, hsa-miR-4460, hsa-miR-3928-5p, hsa-miR-1-3p, hsa-miR-92b-3p, hsa-miR-519c-5p, hsa-miR-655-3p, hsa-miR-6816-5p, hsa-miR-4294, hsa-miR-184, hsa-miR-4443, hsa-miR-3671, hsa-miR-193a-3p, hsa-miR-3605-5p, hsa-miR-6746-5p, hsa-miR-520d-3p, hsa-miR-3141, hsa-miR-216b-5p, hsa-miR-6740-3p, hsa-miR-8067, hsa-miR-1200, hsa-miR-3140-5p, hsa-miR-1288-5p, hsa-miR-139-3p, hsa-miR-598-3p,
hsa-miR-6887-5p, hsa-miR-760, hsa-miR-5584-5p, hsa-miR-1255a, hsa-miR-548aq-3p, hsa-miR-3692-3p, hsa-miR-3180-3p, hsa-miR-1343-3p, hsa-miR-6822-3p, hsa-miR-3173-3p, hsa-miR-210-3p, hsa-miR-563, hsa-miR-7160-5p, hsa-miR-4494, hsa-miR-4749-5p, hsa-miR-3182, hsa-miR-7851-3p, hsa-miR-4673, hsa-miR-100-3p, hsa-miR-650, hsa-miR-4782-5p, hsa-miR-4649-3p, hsa-miR-19b-3p, hsa-miR-3158-5p, hsa-miR-200c-3p,
hsa-miR-6806-3p, hsa-miR-605-3p, hsa-miR-6869-3p, hsa-miR-29a-5p, hsa-miR-3978, hsa-miR-548c-5p, hsa-miR-6085, hsa-miR-4716-5p, hsa-miR-7-2-3p, hsa-miR-383-5p, hsa-miR-1287-5p, hsa-miR-4464, hsa-miR-3690, hsa-miR-519c-3p, hsa-miR-1225-5p, hsa-miR-1297, hsa-miR-758-3p, hsa-miR-326, hsa-miR-603, hsa-miR-6860, hsa-miR-3171, hsa-miR-2681-5p, hsa-miR-6739-5p, hsa-miR-151a-5p, hsa-miR-518d-5p,
hsa-miR-4726-3p, hsa-miR-22-5p, hsa-miR-101-5p, hsa-miR-23a-3p, hsa-miR-5195-3p, hsa-miR-4518, hsa-miR-330-5p, hsa-miR-3677-5p, hsa-miR-4538, hsa-miR-6779-5p, hsa-miR-30e-5p, hsa-miR-6792-5p, hsa-miR-4795-3p, hsa-miR-4763-5p, hsa-miR-6506-5p, hsa-miR-548t-3p, hsa-miR-302c-5p, hsa-miR-6827-3p, hsa-miR-98-3p, hsa-miR-302c-3p, hsa-miR-6729-3p, hsa-miR-3936, hsa-miR-3649, hsa-miR-338-5p, hsa-miR-4316,
hsa-miR-4534, hsa-miR-520g-3p, hsa-miR-4638-5p, hsa-miR-1307-3p, hsa-miR-224-5p, hsa-miR-548e-3p, hsa-miR-7976, hsa-miR-3202, hsa-miR-383-3p, hsa-miR-203a-3p, hsa-miR-519a-3p, hsa-miR-144-3p, hsa-miR-135a-5p, hsa-miR-20a-5p, hsa-miR-5001-5p, hsa-miR-4309, hsa-miR-585-5p, hsa-miR-8077, hsa-miR-4452, hsa-miR-215-3p, hsa-miR-4789-3p, hsa-miR-4668-5p, hsa-miR-384, hsa-miR-4310, hsa-miR-552-5p,
hsa-miR-7113-5p, hsa-miR-3159, hsa-miR-6824-5p, hsa-miR-146a-5p, hsa-miR-5692a, hsa-miR-4717-3p, hsa-miR-154-3p, hsa-miR-4777-3p, hsa-miR-103a-3p, hsa-miR-26b-5p, hsa-miR-587, hsa-miR-181b-5p, hsa-miR-133b, hsa-miR-4501, hsa-miR-6866-5p, hsa-miR-7850-5p, hsa-miR-520b-3p, hsa-miR-450a-2-3p, hsa-miR-514a-5p, hsa-miR-8054, hsa-miR-3130-5p, hsa-miR-33a-5p, hsa-miR-6766-5p, hsa-miR-4776-5p, hsa-miR-938,
hsa-miR-6722-3p, hsa-miR-4500, hsa-miR-5582-3p, hsa-miR-3609, hsa-miR-613, hsa-miR-6819-3p, hsa-miR-5572, hsa-miR-3927-5p, hsa-miR-4777-5p, hsa-miR-8085, hsa-miR-3919, hsa-miR-6794-3p, hsa-miR-371b-3p, hsa-miR-302a-5p, hsa-miR-621, hsa-miR-4762-3p, hsa-miR-486-3p, hsa-miR-3162-3p, hsa-miR-6819-5p, hsa-miR-648, hsa-miR-451b, hsa-miR-6809-3p, hsa-miR-6802-5p, hsa-miR-6838-5p, hsa-miR-4530,
hsa-miR-4273, hsa-miR-5003-3p, hsa-miR-4789-5p, hsa-miR-422a, hsa-miR-3678-5p, hsa-miR-4728-3p, hsa-let-7d-5p, hsa-miR-4469, hsa-miR-6756-3p, hsa-miR-1537-5p, hsa-miR-7-5p, hsa-miR-3192-5p, hsa-miR-4324, hsa-miR-3689a-3p, hsa-miR-320b, hsa-miR-4708-3p, hsa-miR-3155b, hsa-miR-7155-5p, hsa-miR-3170, hsa-miR-211-5p, hsa-miR-548b-3p, hsa-miR-548az-3p, hsa-miR-4690-3p, hsa-miR-6798-5p, hsa-miR-124-3p,
hsa-miR-3915, hsa-miR-6820-3p, hsa-miR-6824-3p, hsa-miR-591, hsa-miR-9-3p, hsa-miR-548av-5p, hsa-miR-659-3p, hsa-miR-539-5p, hsa-miR-296-3p, hsa-miR-1257, hsa-miR-329-5p, hsa-miR-25-3p, hsa-miR-4706, hsa-miR-197-3p, hsa-miR-1208, hsa-miR-6760-3p, hsa-miR-513a-3p, hsa-miR-4744, hsa-miR-548ah-3p, hsa-miR-6780a-5p, hsa-miR-4701-5p, hsa-miR-188-3p, hsa-miR-3160-5p, hsa-miR-4802-3p, hsa-miR-129-5p,
hsa-miR-378e, hsa-miR-1324, hsa-miR-548ae-3p, hsa-miR-4759, hsa-miR-181a-2-3p, hsa-miR-4689, hsa-miR-548aw, hsa-miR-335-5p, hsa-miR-4774-5p, hsa-miR-6832-3p, hsa-let-7f-2-3p, hsa-miR-744-3p, hsa-miR-3972, hsa-miR-6775-3p, hsa-miR-1298-5p, hsa-miR-4662b, hsa-miR-3194-5p, hsa-miR-6721-5p, hsa-miR-6773-3p, hsa-miR-6759-5p, hsa-miR-6877-5p, hsa-miR-663a, hsa-miR-548b-5p, hsa-miR-6853-5p, hsa-miR-512-5p,
hsa-miR-4729, hsa-miR-98-5p, hsa-miR-619-5p, hsa-miR-4742-3p, hsa-miR-520a-3p, hsa-miR-6891-5p, hsa-miR-29b-3p, hsa-miR-3613-3p, hsa-miR-5196-5p, hsa-miR-1306-3p, hsa-miR-4687-3p, hsa-miR-3672, hsa-miR-6753-5p, hsa-miR-4695-5p, hsa-miR-518a-5p, hsa-miR-548x-5p, hsa-miR-4451, hsa-miR-133a-3p, hsa-miR-5191, hsa-miR-4649-5p, hsa-miR-6859-3p, hsa-miR-429, hsa-miR-6834-3p, hsa-miR-508-3p, hsa-miR-3180-5p,
hsa-miR-5011-5p, hsa-miR-1910-5p, hsa-miR-6791-5p, hsa-miR-4775, hsa-miR-4687-5p, hsa-miR-4780, hsa-miR-3064-3p, hsa-miR-4770, hsa-miR-4761-3p, hsa-miR-7159-3p, hsa-miR-520g-5p, hsa-miR-379-3p, hsa-miR-362-3p, hsa-miR-329-3p, hsa-miR-6125, hsa-miR-4776-3p, hsa-miR-1268b, hsa-miR-762, hsa-miR-8089, hsa-miR-153-5p, hsa-miR-484, hsa-miR-7703, hsa-miR-138-5p, hsa-miR-6849-3p, hsa-miR-544b,
hsa-miR-6851-3p, hsa-miR-5683, hsa-miR-107, hsa-miR-1226-5p, hsa-miR-5186, hsa-miR-1914-3p, hsa-miR-29a-3p, hsa-miR-6890-3p, hsa-miR-5591-3p, hsa-miR-2115-5p, hsa-miR-500a-5p, hsa-miR-892b, hsa-miR-4715-3p, hsa-miR-6852-5p, hsa-miR-4707-3p, hsa-miR-6848-3p, hsa-miR-3154, hsa-miR-4773, hsa-miR-572, hsa-miR-106b-5p, hsa-miR-4261, hsa-miR-4259, hsa-miR-548w, hsa-miR-548i, hsa-miR-6880-5p,
hsa-miR-6726-3p, hsa-miR-4434, hsa-miR-6808-5p, hsa-miR-939-5p, hsa-miR-4712-3p, hsa-miR-6777-3p, hsa-miR-7154-3p, hsa-miR-122-3p, hsa-miR-641, hsa-miR-6786-3p, hsa-miR-4666a-3p, hsa-miR-3185, hsa-miR-590-3p, hsa-miR-4738-3p, hsa-miR-6778-3p, hsa-miR-378b, hsa-miR-1267, hsa-miR-299-5p, hsa-miR-129-1-3p, hsa-miR-4753-3p, hsa-miR-4769-5p, hsa-miR-1470, hsa-miR-26b-3p, hsa-miR-499a-5p, hsa-miR-4313,
hsa-let-7b-5p, hsa-miR-371a-3p, hsa-miR-512-3p, hsa-miR-155-5p, hsa-miR-23b-3p, hsa-miR-1304-5p, hsa-miR-571, hsa-miR-7156-5p, hsa-miR-4667-3p, hsa-miR-660-3p, hsa-miR-6893-5p, hsa-miR-1227-3p, hsa-miR-523-5p, hsa-miR-34a-5p, hsa-miR-222-3p, hsa-miR-455-5p, hsa-miR-4747-5p, hsa-miR-920, hsa-miR-6873-3p, hsa-miR-1292-3p, hsa-miR-4659b-3p, hsa-miR-34b-3p, hsa-miR-4430, hsa-miR-1266-5p, hsa-miR-374a-5p,
hsa-miR-27b-5p, hsa-miR-1913, hsa-miR-6878-5p, hsa-miR-4533, hsa-miR-5571-5p, hsa-miR-2110, hsa-miR-873-3p, hsa-miR-6895-5p, hsa-miR-4692, hsa-miR-4765, hsa-miR-3678-3p, hsa-miR-1282, hsa-miR-4640-5p, hsa-miR-5685, hsa-miR-122b-5p, hsa-miR-18b-5p, hsa-miR-141-5p, hsa-miR-6877-3p, hsa-miR-5004-3p, hsa-miR-5190, hsa-miR-519a-5p, hsa-miR-4747-3p, hsa-miR-570-5p, hsa-miR-218-2-3p, hsa-miR-449b-5p,
hsa-miR-6812-3p, hsa-miR-3157-3p, hsa-miR-412-3p, hsa-miR-1912-3p, hsa-miR-32-5p, hsa-miR-3123, hsa-miR-885-5p, hsa-miR-6865-5p, hsa-miR-1293, hsa-miR-711, hsa-miR-410-3p, hsa-miR-4757-3p, hsa-miR-517-5p, hsa-miR-6808-3p, hsa-miR-143-5p, hsa-miR-548aj-3p, hsa-miR-4640-3p, hsa-miR-513a-5p, hsa-miR-3156-5p, hsa-miR-6736-5p, hsa-miR-4497, hsa-miR-3143, hsa-miR-584-5p, hsa-miR-4713-3p, hsa-miR-502-3p,
hsa-miR-548o-5p, hsa-miR-1262, hsa-miR-890, hsa-miR-4314, hsa-miR-624-3p, hsa-miR-4643, hsa-miR-659-5p, hsa-miR-490-3p, hsa-miR-3150b-3p, hsa-miR-764, hsa-miR-335-3p, hsa-miR-224-3p, hsa-miR-4698, hsa-miR-488-3p, hsa-miR-3167, hsa-miR-3675-5p, hsa-miR-4467, hsa-miR-1229-3p, hsa-miR-548x-3p, hsa-miR-5089-5p, hsa-miR-7113-3p, hsa-miR-6077, hsa-miR-495-5p, hsa-miR-4481, hsa-miR-6789-5p,
hsa-miR-3654, hsa-miR-421, hsa-miR-6861-5p, hsa-miR-3926, hsa-miR-4484, hsa-miR-425-3p, hsa-miR-8065, hsa-miR-4275, hsa-miR-6803-5p, hsa-miR-4423-5p, hsa-miR-507, hsa-miR-642b-3p, hsa-miR-363-3p, hsa-miR-4762-5p, hsa-miR-6075, hsa-miR-1255b-5p, hsa-miR-133a-5p, hsa-miR-8058, hsa-miR-6090, hsa-miR-6512-3p, hsa-miR-3922-3p, hsa-miR-452-3p, hsa-miR-499a-3p, hsa-miR-544a, hsa-miR-4317,
hsa-miR-6883-5p, hsa-miR-6878-3p, hsa-miR-640, hsa-miR-6859-5p, hsa-miR-499b-5p, hsa-miR-6732-3p, hsa-miR-369-5p, hsa-miR-378h, hsa-miR-7151-3p, hsa-miR-487a-3p, hsa-miR-3650, hsa-miR-155-3p, hsa-miR-1185-1-3p, hsa-miR-6811-3p, hsa-miR-3691-3p, hsa-miR-324-3p, hsa-miR-3149, hsa-miR-3616-5p, hsa-miR-504-3p, hsa-miR-4520-3p, hsa-miR-8078, hsa-miR-7977, hsa-miR-575, hsa-miR-4529-3p, hsa-miR-7157-5p,
hsa-miR-6770-5p, hsa-miR-5693, hsa-miR-6765-5p, hsa-miR-548au-3p, hsa-miR-6738-3p, hsa-miR-4708-5p, hsa-miR-27b-3p, hsa-miR-24-3p, hsa-miR-646, hsa-miR-409-3p, hsa-miR-3127-5p, hsa-miR-513b-5p, hsa-miR-337-3p, hsa-miR-301b-3p, hsa-miR-548bb-5p, hsa-miR-744-5p, hsa-miR-9-5p, hsa-miR-654-3p, hsa-miR-4736, hsa-miR-4774-3p, hsa-miR-4537, hsa-miR-1910-3p, hsa-miR-4682, hsa-miR-6748-5p, hsa-miR-3164,
hsa-miR-4455, hsa-miR-4486, hsa-miR-483-3p, hsa-miR-373-5p, hsa-miR-4685-5p, hsa-miR-548f-5p, hsa-miR-487a-5p, hsa-miR-26a-5p, hsa-miR-491-3p, hsa-miR-365b-5p, hsa-miR-3614-3p, hsa-miR-6515-3p, hsa-miR-3187-5p, hsa-miR-127-5p, hsa-miR-4722-5p, hsa-miR-655-5p, hsa-miR-548d-3p, hsa-miR-17-5p, hsa-miR-423-5p, hsa-miR-1184, hsa-miR-4693-3p, hsa-miR-3691-5p, hsa-miR-1236-5p, hsa-miR-3187-3p, hsa-miR-3152-3p,
hsa-miR-6802-3p, hsa-miR-548am-3p, hsa-miR-4745-5p, hsa-miR-4260, hsa-miR-3935, hsa-miR-656-3p, hsa-miR-5093, hsa-miR-141-3p, hsa-miR-496, hsa-miR-1279, hsa-miR-140-5p, hsa-miR-4772-3p, hsa-miR-208b-3p, hsa-miR-3689c, hsa-miR-4733-5p, hsa-miR-548z, hsa-miR-6504-3p, hsa-miR-4267, hsa-miR-6728-5p, hsa-let-7i-5p, hsa-miR-196a-5p, hsa-miR-3973, hsa-miR-937-5p, hsa-miR-1261, hsa-miR-411-3p,
hsa-miR-4786-5p, hsa-miR-1253, hsa-miR-6741-3p, hsa-miR-3916, hsa-miR-1243, hsa-miR-4725-3p, hsa-miR-6892-3p, hsa-miR-548ab, hsa-miR-4779, hsa-miR-573, hsa-miR-1180-3p, hsa-miR-759, hsa-miR-221-3p, hsa-miR-186-5p, hsa-miR-1244, hsa-miR-92b-5p, hsa-miR-548ad-5p, hsa-miR-6826-5p, hsa-miR-1468-5p, hsa-miR-4308, hsa-miR-516b-3p, hsa-miR-6768-3p, hsa-miR-4638-3p, hsa-miR-519d-3p, hsa-miR-5587-5p,
hsa-miR-548a-5p, hsa-miR-4289, hsa-miR-3934-5p, hsa-miR-520e-3p, hsa-miR-6744-3p, hsa-miR-4329, hsa-miR-3667-3p, hsa-miR-6758-3p, hsa-miR-4727-3p, hsa-miR-1277-5p, hsa-miR-3622a-3p, hsa-miR-5007-5p, hsa-miR-1295a, hsa-miR-548am-5p, hsa-miR-3155a, hsa-miR-616-5p, hsa-miR-887-5p, hsa-miR-6862-5p, hsa-miR-3662, hsa-miR-3611, hsa-miR-3122, hsa-miR-4790-3p, hsa-miR-6086, hsa-miR-4663, hsa-miR-6837-5p,
hsa-miR-6508-5p, hsa-miR-876-3p, hsa-miR-93-5p, hsa-miR-8061, hsa-miR-936, hsa-miR-4680-3p, hsa-miR-6503-3p, hsa-miR-186-3p, hsa-miR-214-5p, hsa-miR-875-5p, hsa-miR-4253, hsa-miR-513c-5p, hsa-miR-378a-3p, hsa-miR-302d-3p, hsa-miR-181d-5p, hsa-miR-5690, hsa-miR-4520-2-3p, hsa-miR-4531, hsa-miR-152-5p, hsa-miR-6847-3p, hsa-miR-6829-3p, hsa-miR-1185-2-3p, hsa-miR-6838-3p, hsa-miR-505-3p, hsa-miR-4999-5p,
hsa-miR-4686, hsa-miR-4524b-3p, hsa-miR-6817-3p, hsa-miR-142-3p, hsa-miR-4493, hsa-miR-548f-3p, hsa-miR-6830-5p, hsa-miR-106a-3p, hsa-miR-6776-3p, hsa-miR-3688-3p, hsa-miR-3944-5p, hsa-miR-506-3p, hsa-miR-548aj-5p, hsa-miR-299-3p, hsa-miR-1224-5p, hsa-miR-5787, hsa-miR-4496, hsa-miR-4651, hsa-miR-6832-5p, hsa-miR-193b-3p, hsa-miR-448, hsa-miR-103a-2-5p, hsa-miR-99b-3p, hsa-miR-6134, hsa-miR-3199,
hsa-miR-548c-3p, hsa-miR-548ba, hsa-miR-548u, hsa-miR-4287, hsa-miR-6866-3p, hsa-miR-4536-5p, hsa-let-7f-1-3p, hsa-miR-548l, hsa-miR-873-5p, hsa-miR-5189-5p, hsa-miR-548ar-3p, hsa-miR-6781-5p, hsa-miR-876-5p, hsa-miR-99b-5p, hsa-miR-302e, hsa-miR-30c-1-3p, hsa-miR-196b-5p, hsa-miR-1276, hsa-miR-181b-2-3p, hsa-miR-6815-5p, hsa-miR-2054, hsa-miR-6864-3p, hsa-miR-6767-3p, hsa-miR-1207-5p, hsa-miR-381-3p,
hsa-miR-4767, hsa-miR-126-5p, hsa-miR-548as-5p, hsa-miR-27a-5p, hsa-miR-1299, hsa-miR-3201, hsa-miR-6858-3p, hsa-let-7c-5p, hsa-miR-7161-5p, hsa-miR-6792-3p, hsa-miR-6870-5p, hsa-miR-6836-3p, hsa-miR-3134, hsa-miR-5680, hsa-miR-3617-5p, hsa-miR-361-3p, hsa-miR-105-5p, hsa-miR-6726-5p, hsa-miR-525-3p, hsa-miR-2277-3p, hsa-miR-520f-5p, hsa-miR-3646, hsa-miR-149-3p, hsa-miR-2355-3p, hsa-miR-3929,
hsa-miR-5702, hsa-miR-181a-5p, hsa-miR-3126-5p, hsa-miR-3180, hsa-miR-6765-3p, hsa-miR-520h, hsa-miR-4311, hsa-miR-638, hsa-miR-6799-5p, hsa-miR-6769b-3p, hsa-miR-10b-5p, hsa-miR-6812-5p, hsa-miR-199a-3p, hsa-miR-4695-3p, hsa-miR-526b-3p, hsa-miR-4668-3p, hsa-miR-4279, hsa-miR-3940-3p, hsa-miR-6780b-5p, hsa-miR-8053, hsa-miR-708-5p, hsa-miR-6769a-5p, hsa-miR-644a, hsa-miR-365a-5p, hsa-miR-6881-3p,
hsa-miR-6816-3p, hsa-miR-6883-3p, hsa-miR-7110-3p, hsa-miR-204-5p, hsa-miR-519b-3p, hsa-miR-376a-3p, hsa-miR-3150a-3p, hsa-miR-765, hsa-miR-206, hsa-miR-518c-5p, hsa-miR-4304, hsa-miR-5197-3p, hsa-miR-4465, hsa-miR-5008-3p, hsa-miR-3622b-3p, hsa-miR-4251, hsa-miR-3689d, hsa-miR-1249-5p, hsa-miR-340-3p, hsa-miR-369-3p, hsa-miR-6777-5p, hsa-miR-3142, hsa-miR-300, hsa-miR-4691-5p, hsa-miR-137-3p,
hsa-miR-6796-3p, hsa-miR-4758-5p, hsa-miR-548av-3p, hsa-miR-3606-3p, hsa-miR-4420, hsa-miR-302a-3p, hsa-miR-6718-5p, hsa-miR-6797-5p, hsa-miR-627-3p, hsa-miR-499b-3p, hsa-miR-6793-5p, hsa-miR-3658, hsa-miR-636, hsa-miR-6513-5p, hsa-miR-130b-5p, hsa-miR-30c-2-3p, hsa-miR-6831-3p, hsa-miR-28-5p, hsa-miR-301a-3p, hsa-miR-510-5p, hsa-miR-320e, hsa-miR-5692c, hsa-miR-4735-3p, hsa-miR-1295b-3p, hsa-miR-605-5p,
hsa-miR-6880-3p, hsa-miR-148a-3p, hsa-miR-4748, hsa-miR-3175, hsa-miR-4463, hsa-miR-5681a, hsa-miR-583, hsa-miR-125a-3p, hsa-miR-4784, hsa-miR-6787-3p, hsa-miR-1304-3p, hsa-miR-586, hsa-miR-3196, hsa-miR-6879-3p, hsa-miR-599, hsa-miR-4645-5p, hsa-miR-4427, hsa-miR-3174, hsa-miR-2277-5p, hsa-miR-204-3p, hsa-miR-6894-3p, hsa-miR-8057, hsa-miR-607, hsa-miR-4516, hsa-miR-548ap-5p,
hsa-miR-6507-5p, hsa-miR-615-3p, hsa-miR-432-3p, hsa-miR-643, hsa-miR-4478, hsa-miR-3124-3p, hsa-miR-466, hsa-miR-298, hsa-miR-7856-5p, hsa-miR-3922-5p, hsa-miR-6749-3p, hsa-miR-4426, hsa-miR-195-5p, hsa-miR-642a-3p, hsa-miR-5584-3p, hsa-miR-542-3p, hsa-miR-194-5p, hsa-miR-513b-3p, hsa-miR-203b-5p, hsa-miR-6781-3p, hsa-miR-6870-3p, hsa-miR-6764-3p, hsa-miR-374c-3p, hsa-miR-4325, hsa-miR-6783-5p,
hsa-miR-574-3p, hsa-miR-4778-3p, hsa-miR-624-5p, hsa-miR-450b-3p, hsa-miR-196b-3p, hsa-miR-3682-5p, hsa-miR-4295, hsa-miR-612, hsa-miR-371a-5p, hsa-miR-365b-3p, hsa-miR-6499-3p, hsa-miR-509-5p, hsa-miR-152-3p, hsa-miR-516a-3p, hsa-miR-96-5p, hsa-miR-1281, hsa-miR-4719, hsa-miR-182-3p, hsa-miR-1273h-5p, hsa-miR-495-3p, hsa-miR-363-5p, hsa-miR-29c-3p, hsa-miR-450a-1-3p, hsa-miR-342-5p, hsa-miR-6759-3p,
hsa-miR-2115-3p, hsa-miR-4678, hsa-miR-346, hsa-miR-637, hsa-miR-5698, hsa-miR-6790-5p, hsa-miR-6741-5p, hsa-let-7c-3p, hsa-miR-4701-3p, hsa-miR-595, hsa-miR-1236-3p, hsa-miR-378d, hsa-miR-1303, hsa-miR-3133, hsa-miR-558, hsa-miR-511-3p, hsa-miR-5000-5p, hsa-miR-559, hsa-miR-431-5p, hsa-miR-4781-5p, hsa-miR-10a-5p, hsa-miR-498-5p, hsa-miR-7152-5p, hsa-miR-1228-3p, hsa-miR-6875-5p,
hsa-miR-656-5p, hsa-miR-8087, hsa-miR-6752-3p, hsa-miR-3909, hsa-miR-218-1-3p, hsa-miR-6503-5p, hsa-miR-4297, hsa-miR-516b-5p, hsa-let-7e-5p, hsa-miR-548ah-5p, hsa-miR-423-3p, hsa-miR-6769b-5p, hsa-miR-125b-5p, hsa-miR-6088, hsa-miR-5699-5p, hsa-miR-454-3p, hsa-miR-2861, hsa-miR-4653-5p, hsa-miR-29b-1-5p, hsa-miR-4711-5p, hsa-miR-532-5p, hsa-miR-663b, hsa-miR-1827, hsa-miR-3606-5p, hsa-miR-6720-5p,
hsa-miR-34c-5p, hsa-miR-373-3p, hsa-miR-185-3p, hsa-miR-34a-3p

microRNA set: Neutrophil extracellular trap formation
